'de novo' XMP biosynthetic process (GO:0097294)
Homo sapiens, miEAA, GO Annotations indirect mature

microRNAs (138):
hsa-let-7e-5p, hsa-miR-10a-5p, hsa-miR-10b-5p, hsa-miR-1180-3p, hsa-miR-122-3p, hsa-miR-1245a, hsa-miR-1249-5p, hsa-miR-125a-3p, hsa-miR-1304-3p, hsa-miR-1305, hsa-miR-130b-5p, hsa-miR-132-3p, hsa-miR-1323, hsa-miR-134-3p, hsa-miR-1468-3p, hsa-miR-1827, hsa-miR-18a-3p, hsa-miR-1910-3p, hsa-miR-194-3p, hsa-miR-197-3p, hsa-miR-19a-3p, hsa-miR-19b-3p, hsa-miR-212-3p, hsa-miR-212-5p, hsa-miR-2276-3p,
hsa-miR-2467-3p, hsa-miR-27a-3p, hsa-miR-302f, hsa-miR-30a-5p, hsa-miR-3130-3p, hsa-miR-3184-3p, hsa-miR-3189-3p, hsa-miR-320a-3p, hsa-miR-324-5p, hsa-miR-330-5p, hsa-miR-338-3p, hsa-miR-339-5p, hsa-miR-342-3p, hsa-miR-3612, hsa-miR-3682-3p, hsa-miR-371a-5p, hsa-miR-371b-5p, hsa-miR-372-5p, hsa-miR-373-5p, hsa-miR-377-5p, hsa-miR-378a-5p, hsa-miR-3977, hsa-miR-4252, hsa-miR-4257, hsa-miR-4263,
hsa-miR-4293, hsa-miR-4311, hsa-miR-4327, hsa-miR-4421, hsa-miR-4438, hsa-miR-4486, hsa-miR-4509, hsa-miR-4530, hsa-miR-455-3p, hsa-miR-4645-3p, hsa-miR-4649-3p, hsa-miR-4649-5p, hsa-miR-4684-5p, hsa-miR-4686, hsa-miR-4695-5p, hsa-miR-4709-3p, hsa-miR-4725-5p, hsa-miR-4753-3p, hsa-miR-4786-5p, hsa-miR-4793-3p, hsa-miR-4799-5p, hsa-miR-4802-5p, hsa-miR-484, hsa-miR-500b-3p, hsa-miR-505-3p,
hsa-miR-508-5p, hsa-miR-520d-3p, hsa-miR-548aj-5p, hsa-miR-548aw, hsa-miR-548f-5p, hsa-miR-548g-5p, hsa-miR-548o-3p, hsa-miR-548x-5p, hsa-miR-5693, hsa-miR-5699-3p, hsa-miR-5701, hsa-miR-572, hsa-miR-576-5p, hsa-miR-593-3p, hsa-miR-607, hsa-miR-6086, hsa-miR-615-3p, hsa-miR-616-5p, hsa-miR-635, hsa-miR-6499-3p, hsa-miR-650, hsa-miR-6511a-5p, hsa-miR-6512-3p, hsa-miR-6513-3p, hsa-miR-6515-5p,
hsa-miR-6516-3p, hsa-miR-6516-5p, hsa-miR-661, hsa-miR-665, hsa-miR-6720-5p, hsa-miR-6722-5p, hsa-miR-6729-5p, hsa-miR-6732-3p, hsa-miR-6774-5p, hsa-miR-6781-5p, hsa-miR-6790-3p, hsa-miR-6797-5p, hsa-miR-6807-5p, hsa-miR-6808-5p, hsa-miR-6809-3p, hsa-miR-6818-3p, hsa-miR-6821-3p, hsa-miR-6840-3p, hsa-miR-6849-3p, hsa-miR-6877-5p, hsa-miR-6890-3p, hsa-miR-6893-5p, hsa-miR-6895-3p, hsa-miR-7114-5p, hsa-miR-7151-3p,
hsa-miR-744-5p, hsa-miR-766-3p, hsa-miR-769-5p, hsa-miR-7703, hsa-miR-8079, hsa-miR-873-5p, hsa-miR-890, hsa-miR-93-3p, hsa-miR-93-5p, hsa-miR-939-3p, hsa-miR-940, hsa-miR-942-5p, hsa-miR-9500
